iModulon: Fe-S-lipoylation iModulon
Species: Sulfolobus acidocaldarius DSM 639
Database: iModulonDB, dataset modulome
Category: Other Functional
Method: independent component analysis of an RNA expression compendium
Expression variance explained: 1.79%

Member genes:
- fdhF (SACI_RS01565): formate dehydrogenase subunit alpha [Energy production and conversion]
- Saci_0321 (SACI_RS01570): 2'-5' RNA ligase family protein [Function unknown]
- Saci_0324 (SACI_RS01585): sulfite exporter TauE/SafE family protein [Function unknown]
- hdrB2 (SACI_RS01590): CoB--CoM heterodisulfide reductase iron-sulfur subunit B family protein [Energy production and conversion]
- hdrC2 (SACI_RS01595): 4Fe-4S dicluster domain-containing protein, heterodisulfide reductase protein [Energy production and conversion]
- Saci_0327 (SACI_RS01600): Heterodisulfide reductase, subunit A, polyferredoxin
- hdrA (SACI_RS01605): CoB--CoM heterodisulfide reductase iron-sulfur subunit A family protein [Energy production and conversion]
- hdrB1 (SACI_RS01610): heterodisulfide reductase subunit B [Energy production and conversion]
- Saci_0330 (SACI_RS01615): sulfurtransferase TusA family protein [Post-translational modification, protein turnover,and chaperones]
- Saci_0331 (SACI_RS01620): sulphide: quinone oxidoreductase NAD(P)/FAD-dependent, Pyridine nucleotide-disulfide oxidoreductase [Function unknown]
- Saci_0332 (SACI_RS01625): DsrE family protein [Function unknown]
- Saci_0333 (SACI_RS01630): DUF1641 domain-containing protein [Function unknown]
- hdrC1 (SACI_RS01635): 4Fe-4S dicluster domain-containing protein, heterodisulfide reductase protein [Energy production and conversion]
- tusA (SACI_RS01640): sulfurtransferase TusA family protein [Post-translational modification, protein turnover,and chaperones]
- dsrE2 (SACI_RS01645): DsrE/DsrF/DrsH-like family protein [Function unknown]
- Saci_0337 (SACI_RS01650): Sulphur reduction (DsrE family)  [Post-translational modification, protein turnover,and chaperones]
- lpd (SACI_RS01655): Pyridine nucleotide-disulfide oxidoreductase, NAD(P)/FAD-dependent [Energy production and conversion]
- Saci_0339 (SACI_RS01660): hypothetical protein
- ahpF (SACI_RS01665): thioredoxin family protein [Post-translational modification, protein turnover,and chaperones]
- Saci_0342 (SACI_RS01675): peptidoglycan DD-metalloendopeptidase family protein
- bioB_1 (SACI_RS01680): radical SAM protein [Function unknown]
- bioB_2 (SACI_RS01685): radical SAM protein [Function unknown]
- lipM_2 (SACI_RS01690): lipoate--protein ligase family protein [Coenzyme transport and metabolism]
- Saci_0348 (SACI_RS01700): HAD family hydrolase
- gcvH3 (SACI_RS01705): glycine cleavage system protein H [Amino acid transport and metabolism]
- gcvH2 (SACI_RS01710): glycine cleavage system protein H [Amino acid transport and metabolism]
- lipM_3 (SACI_RS01715): lipoate--protein ligase family protein [Coenzyme transport and metabolism]
- Saci_0352 (SACI_RS01720): hypothetical protein
- Saci_0353 (SACI_RS01725): OsmC family protein [Post-translational modification, protein turnover,and chaperones]
- Saci_0433 (SACI_RS02105): hypothetical protein
- Saci_0477 (SACI_RS02305): hypothetical protein
- trxB_2 (SACI_RS05570): thioredoxin-disulfide reductase (FAD-dependent) [Energy production and conversion]
- SACI_RS11930: hypothetical protein
- soxE_1 (SACI_RS08350): sulfocyanin [Energy production and conversion]
- Saci_1754 (SACI_RS08385): hypothetical protein
- trxA (SACI_RS08740): thioredoxin, ROS-related [Post-translational modification, protein turnover,and chaperones]
- SACI_RS09005: hypothetical protein
- Saci_2065 (SACI_RS09985): hypothetical protein
- Saci_2103 (SACI_RS10165): MarR family transcriptional regulator
- puuP (SACI_RS10540): APC family permease [Amino acid transport and metabolism]
